# Cell Differentiation - Index Homo sapiens WP2029

Organism: Homo sapiens
Source: Enrichr library WikiPathways 2016
Set type: genes taking part in a curated pathway
Resource: http://www.wikipathways.org/index.php/Download_Pathways

Genes (49):
- MIR181A1 (microRNA 181a-1)
- MEF2D (myocyte enhancer factor 2D)
- HDAC5 (histone deacetylase 5)
- MIR302D (microRNA 302d)
- MIR302E (microRNA 302e)
- MIR133B (microRNA 133b)
- MIR9-2 (microRNA 9-2)
- MIR302C (microRNA 302c)
- MIR106A (microRNA 106a)
- STAT3 (signal transducer and activator of transcription 3)
- MIR223 (microRNA 223)
- MIR221 (microRNA 221)
- TLX2 (T cell leukemia homeobox 2)
- LEFTY2 (left-right determination factor 2)
- MEF2A (myocyte enhancer factor 2A)
- SRF (serum response factor)
- MIR302B (microRNA 302b)
- LEFTY1 (left-right determination factor 1)
- MIR9-3 (microRNA 9-3)
- MIR133A2 (microRNA 133a-2)
- MIR199A1 (microRNA 199a-1)
- MIR3074 (microRNA 3074)
- MIR302A (microRNA 302a)
- MYOD1 (myogenic differentiation 1)
- MIR146A (microRNA 146a)
- MIR181C (microRNA 181c)
- TLX3 (T cell leukemia homeobox 3)
- TLX1 (T cell leukemia homeobox 1)
- MIR181B1 (microRNA 181b-1)
- MIR181D (microRNA 181d)
- MIR16-1 (microRNA 16-1)
- MIR124-1 (microRNA 124-1)
- MIR199A2 (microRNA 199a-2)
- MIR181A2 (microRNA 181a-2)
- MIR20A (microRNA 20a)
- MIR24-2 (microRNA 24-2)
- MIR203A (microRNA 203a)
- MEF2B (myocyte enhancer factor 2B)
- MIR17 (microRNA 17)
- MIR16-2 (microRNA 16-2)
- MIR222 (microRNA 222)
- MIR451A (microRNA 451a)
- MIR451B (microRNA 451b)
- MIR181B2 (microRNA 181b-2)
- MEF2C (myocyte enhancer factor 2C)
- MIR133A1 (microRNA 133a-1)
- MIR155 (microRNA 155)
- MIR1-1 (microRNA 1-1)
- MIR296 (microRNA 296)
